Organism: Homo sapiens
Source: CellMarker 2.0
Tissue: Bladder
Condition: Bladder Cancer

Marker genes (8):
- CDH18 (cadherin 18): experiment (PMID 34385456)
- KRT13 (keratin 13): experiment (PMID 34385456)
- PPARG (peroxisome proliferator activated receptor gamma): experiment (PMID 34385456)
- EPCAM (epithelial cell adhesion molecule): experiment (PMID 33033240)
- KRT17 (keratin 17): experiment (PMID 34385456)
- KRT19 (keratin 19): experiment (PMID 34385456)
- CDH12 (cadherin 12): experiment (PMID 34385456)
- GATA3 (GATA binding protein 3): experiment (PMID 34385456)

Cell type: Epithelial cell, Bladder, Bladder Cancer
Cell Ontology: CL:0000066
Papers: Single-cell RNA sequencing highlights the role of inflammatory cancer-associated fibroblasts in bladder urothelial carcinoma. Nature communications 2020 (PMID 33033240) | An N-Cadherin 2 expressing epithelial cell subpopulation predicts response to surgery, chemotherapy and immunotherapy in bladder cancer. Nature communications 2021 (PMID 34385456)
